ZBTB33 (zinc finger and BTB domain containing 33) (part 2 of 4)
Homo sapiens, TFLink, small- and large-scale evidence

Targets, continued:
EFCAB7, EFEMP1, EFEMP2, EFHB, EFHC1, EFL1, EFNA1, EFNA3, EFNA4, EFNA5, EFNB1, EFNB2, EFR3A, EFTUD2, EGFL7, EGFL8, EGFR, EGLN2, EGLN3, EGR1, EGR2, EGR3, EGR4, EHBP1, EHBP1L1,
EHD1, EHD2, EHD3, EHD4, EHHADH, EHMT1, EI24, EID2, EID2B, EID3, EIF1, EIF1AD, EIF1AX, EIF1B, EIF2A, EIF2AK1, EIF2AK2, EIF2AK3, EIF2AK4, EIF2B1, EIF2B2, EIF2B3, EIF2B4, EIF2B5, EIF2D,
EIF2S1, EIF2S2, EIF2S3, EIF3A, EIF3B, EIF3D, EIF3E, EIF3F, EIF3G, EIF3H, EIF3I, EIF3J, EIF3K, EIF3L, EIF3M, EIF4A1, EIF4A2, EIF4A3, EIF4E, EIF4E2, EIF4EBP2, EIF4EBP3, EIF4ENIF1, EIF4G1, EIF4G2,
EIF4G3, EIF4H, EIF5, EIF5A, EIF5A2, EIF5B, EIF6, EIPR1, ELAC1, ELAC2, ELANE, ELAPOR1, ELAVL1, ELAVL3, ELF1, ELF2, ELF3, ELF4, ELFN1, ELK3, ELK4, ELL, ELL2, ELL3, ELMO1,
ELMO2, ELMO3, ELMOD2, ELMOD3, ELOA, ELOB, ELOC, ELOF1, ELOVL1, ELOVL2, ELOVL3, ELOVL5, ELOVL6, ELP1, ELP2, ELP3, ELP4, ELP5, ELP6, EMB, EMC1, EMC10, EMC2, EMC3, EMC4,
EMC6, EMC7, EMC8, EMC9, EMD, EME1, EME2, EMG1, EMILIN1, EML1, EML2, EML3, EML4, EML5, EML6, EMP1, EMP2, EMP3, EMSY, EMX1, ENAH, ENC1, ENDOD1, ENDOG, ENDOV,
ENKD1, ENKUR, ENO1, ENO2, ENO3, ENO4, ENOPH1, ENOSF1, ENOX2, ENPP3, ENSA, ENTPD2, ENTPD4, ENTPD5, ENTPD6, ENTPD7, ENTR1, ENTREP3, ENY2, EOGT, EOLA1, EOLA2, EOMES, EP300, EP400,
EP400P1, EPAS1, EPB41, EPB41L2, EPB41L4A, EPB41L4B, EPB41L5, EPC1, EPC2, EPCAM, EPDR1, EPG5, EPGN, EPHA1, EPHA10, EPHA2, EPHB1, EPHB3, EPHB4, EPHX1, EPHX2, EPHX3, EPM2A, EPM2AIP1, EPN1,
EPN3, EPOR, EPRS1, EPS15L1, EPS8, EPS8L1, EPS8L2, EPSTI1, ERAL1, ERAP1, ERAS, ERBB2, ERBB3, ERBIN, ERC1, ERCC1, ERCC2, ERCC3, ERCC4, ERCC5, ERCC6, ERCC6L, ERCC6L2, EREG, ERF,
ERFE, ERFL, ERGIC1, ERGIC2, ERH, ERI1, ERI2, ERICH6, ERLEC1, ERLIN1, ERLIN2, ERLN, ERMAP, ERMARD, ERMN, ERMP1, ERN1, ERN2, ERO1A, ERO1B, ERP29, ERP44, ERRFI1, ERV3-1, ERVK3-1,
ERVMER34-1, ESAM, ESCO1, ESCO2, ESD, ESF1, ESPL1, ESPN, ESPNL, ESR2, ESRP1, ESRP2, ESRRA, ESRRB, ESS2, ESYT1, ESYT2, ETAA1, ETF1, ETFA, ETFB, ETFBKMT, ETFDH, ETFRF1, ETHE1,
ETNK1, ETNK2, ETNPPL, ETS1, ETS2, ETV2, ETV4, ETV5, ETV6, EVA1A, EVA1B, EVA1C, EVC2, EVI5, EVI5L, EVL, EVPLL, EVX1, EWSR1, EXD1, EXD2, EXD3, EXO1, EXO5, EXOC1,
EXOC1L, EXOC2, EXOC3, EXOC3L1, EXOC3L4, EXOC4, EXOC5, EXOC6, EXOC6B, EXOC7, EXOC8, EXOG, EXOSC1, EXOSC10, EXOSC2, EXOSC3, EXOSC4, EXOSC5, EXOSC6, EXOSC7, EXOSC8, EXOSC9, EXPH5, EXT1, EXTL2,
EXTL3, EYA2, EYA3, EYS, EZH1, EZH2, EZHIP, EZR, F10, F11R, F12, F13B, F2, F2R, F2RL3, F3, F5, F7, F8, F9, FA2H, FAABTP, FAAH, FAAH2, FAAP100,
FAAP20, FAAP24, FABP6, FADD, FADS1, FADS2, FADS3, FADS6, FAF1, FAF2, FAH, FAHD1, FAHD2A, FAIM, FAIM2, FAM107B, FAM110A, FAM111A, FAM111B, FAM114A2, FAM117A, FAM117B, FAM120AOS, FAM120B, FAM124A,
FAM131A, FAM131B, FAM133A, FAM133B, FAM135A, FAM13A, FAM13B, FAM13C, FAM149A, FAM149B1, FAM151B, FAM153B, FAM161A, FAM161B, FAM162A, FAM163B, FAM167A, FAM168A, FAM168B, FAM171A2, FAM174B, FAM174C, FAM177A1, FAM178B, FAM184A,
FAM184B, FAM185A, FAM187A, FAM193A, FAM193B, FAM194C, FAM204A, FAM20B, FAM20C, FAM216A, FAM217A, FAM217B, FAM218A, FAM219A, FAM219B, FAM220A, FAM221A, FAM222A, FAM222B, FAM227A, FAM227B, FAM228A, FAM228B, FAM229B, FAM234A,
FAM234B, FAM237A, FAM240C, FAM241A, FAM24B, FAM32A, FAM3A, FAM3C, FAM43A, FAM47E, FAM50B, FAM53A, FAM53C, FAM76A, FAM76B, FAM78A, FAM78B, FAM81A, FAM89A, FAM89B, FAM8A1, FAM9A, FAM9B, FAM9C, FAN1,
FANCA, FANCB, FANCC, FANCD2, FANCE, FANCG, FANCI, FANCL, FANCM, FANK1, FAR1, FARP1, FARP2, FARS2, FARSA, FARSB, FAS, FASN, FASTK, FASTKD1, FASTKD2, FASTKD3, FASTKD4, FASTKD5, FAT1,
FAT2, FAT4, FAU, FBF1, FBH1, FBLIM1, FBN1, FBRS, FBRSL1, FBXL12, FBXL13, FBXL15, FBXL16, FBXL17, FBXL18, FBXL19, FBXL20, FBXL4, FBXL5, FBXL6, FBXL8, FBXL9P, FBXO10, FBXO11, FBXO15,
FBXO16, FBXO17, FBXO21, FBXO22, FBXO24, FBXO25, FBXO28, FBXO3, FBXO30, FBXO31, FBXO32, FBXO33, FBXO34, FBXO36, FBXO38, FBXO4, FBXO41, FBXO42, FBXO43, FBXO45, FBXO46, FBXO47, FBXO48, FBXO5, FBXO6,
FBXO7, FBXO8, FBXO9, FBXW11, FBXW2, FBXW4, FBXW5, FBXW8, FBXW9, FCAMR, FCER1G, FCER2, FCF1, FCGR1A, FCGR3B, FCHO1, FCHO2, FCHSD1, FCHSD2, FCMR, FCRL4, FCRLA, FCRLB, FCSK, FDFT1,
FDPS, FDX2, FDXACB1, FDXR, FEM1A, FEM1B, FEM1C, FEN1, FER, FERMT1, FERMT2, FERMT3, FERRY3, FES, FEV, FEZ1, FEZ2, FFAR2, FGA, FGB, FGD2, FGD4, FGD6, FGF11, FGF13,
FGF14, FGF2, FGF7, FGF8, FGFBP2, FGFR1, FGFR1OP2, FGFR2, FGFR3, FGFR4, FGFRL1, FGG, FGGY, FGL1, FGR, FH, FHAD1, FHDC1, FHIP1A, FHIP1B, FHIP2A, FHIP2B, FHIT, FHL2, FHL3,
FHOD1, FIBP, FICD, FIG4, FIGNL1, FIP1L1, FIRRM, FIS1, FITM1, FITM2, FIZ1, FJX1, FKBP10, FKBP11, FKBP14, FKBP15, FKBP1A, FKBP1B, FKBP2, FKBP3, FKBP4, FKBP5, FKBP6, FKBP7, FKBP8,
FKBP9, FKBPL, FKRP, FKSG59, FKSG62, FKTN, FLAD1, FLCN, FLI1, FLII, FLNA, FLNB, FLNC, FLOT1, FLOT2, FLRT3, FLT3LG, FLVCR1, FLVCR2, FLYWCH1, FLYWCH2, FMC1, FMNL1, FMNL2, FMNL3,
FMO4, FMO5, FMR1, FMR1NB, FN3KRP, FNBP1, FNBP4, FNDC10, FNDC11, FNDC3A, FNDC3B, FNDC4, FNDC8, FNIP1, FNIP2, FNTA, FNTB, FOLR3, FOS, FOSB, FOSL1, FOSL2, FOXA1, FOXA2, FOXA3,
FOXC1, FOXD1, FOXD4L1, FOXD4L4, FOXD4L5, FOXF1, FOXI1, FOXJ3, FOXK2, FOXN2, FOXN3, FOXO3, FOXP1, FOXP2, FOXP4, FOXR1, FOXRED1, FOXS1, FPGS, FPGT, FRA10AC1, FRAS1, FRAT1, FRAT2, FRG1,
FRMD4A, FRMD4B, FRMD5, FRMD6, FRMD8, FRRS1, FRS2, FRS3, FRY, FRYL, FSAF1, FSCN1, FSD1, FSD1L, FSIP1, FSIP2, FST, FSTL3, FSTL5, FTCD, FTCDNL1, FTH1, FTHL17, FTL, FTO,
FTSJ1, FTSJ3, FUBP1, FUBP3, FUCA1, FUCA2, FUNDC1, FUNDC2, FURIN, FUS, FUT2, FUT3, FUT4, FUT5, FUT6, FUT7, FUT8, FUZ, FXN, FXR1, FXR2, FXYD1, FXYD2, FXYD5, FYCO1,
FYN, FYRD1, FYTTD1, FZD1, FZD2, FZD3, FZD5, FZD6, FZD8, FZD9, FZR1, G2E3, G3BP1, G3BP2, G6PC1, G6PC3, G6PD, GAA, GAB1, GAB2, GABARAP, GABARAPL1, GABBR2, GABPA, GABPB1,
GABPB2, GABRA3, GABRA4, GABRB1, GABRE, GAD1, GADD45A, GADD45B, GADD45GIP1, GAK, GAL3ST1, GAL3ST4, GALC, GALE, GALK1, GALK2, GALM, GALNS, GALNT10, GALNT11, GALNT12, GALNT13, GALNT14, GALNT2, GALNT4,
GALNT5, GALNT7, GALNT9, GALT, GAMT, GAN, GANAB, GANC, GAP43, GAPDH, GAPDHS, GAPVD1, GAR1, GAREM1, GAREM2, GARIN2, GARIN5A, GARIN5B, GARNL3, GARRE1, GARS1, GART, GAS2L1, GAS2L3, GAS7,
GASK1B, GATA3, GATA5, GATA6, GATAD1, GATAD2A, GATAD2B, GATB, GATC, GATM, GBA1, GBE1, GBF1, GBP4, GBP6, GBX1, GC, GCA, GCAT, GCC1, GCC2, GCDH, GCFC2, GCGR, GCH1,
GCHFR, GCK, GCKR, GCLC, GCLM, GCM2, GCN1, GCNA, GCNT1, GCNT2, GCNT3, GCSAM, GCSAML, GDA, GDAP1, GDAP2, GDE1, GDF1, GDF11, GDF15, GDF5, GDF7, GDF9, GDI1, GDI2,
GEM, GEMIN2, GEMIN4, GEMIN5, GEMIN6, GEMIN7, GEMIN8, GEN1, GET1, GET3, GET4, GFER, GFI1, GFI1B, GFM1, GFM2, GFOD1, GFOD2, GFUS, GFY, GGA1, GGA3, GGACT, GGCT, GGCX,
GGH, GGN, GGNBP2, GGPS1, GGTLC2, GHDC, GHITM, GID4, GID8, GIGYF1, GIGYF2, GIN1, GINM1, GINS1, GINS3, GINS4, GIP, GIPC1, GIPC2, GIPR, GIT1, GIT2, GJA3, GJB1, GJB3,
GJC1, GK, GK2, GK3, GK5, GKAP1, GLA, GLB1, GLB1L, GLB1L3, GLCCI1, GLCE, GLDC, GLE1, GLG1, GLI1, GLI3, GLI4, GLIPR1L1, GLIPR1L2, GLIPR2, GLIS1, GLIS2, GLMN, GLMP,
GLO1, GLOD4, GLOD5, GLRA1, GLRX2, GLRX3, GLRX5, GLS, GLS2, GLT8D1, GLT8D2, GLTPD2, GLUD1, GLUL, GLYAT, GLYATL1, GLYCTK, GM2A, GMCL1, GMEB1, GMEB2, GMFB, GMIP, GMNN, GMPPA,
GMPPB, GMPR, GMPR2, GNA11, GNA13, GNA15, GNAI1, GNAI2, GNAI3, GNAL, GNAO1, GNAQ, GNAS, GNAT2, GNB1, GNB1L, GNB2, GNB5, GNE, GNG10, GNG2, GNG3, GNG4, GNG5, GNGT2,
GNL1, GNL2, GNL3, GNL3L, GNLY, GNPAT, GNPDA1, GNPNAT1, GNPTG, GNS, GOLGA1, GOLGA2, GOLGA3, GOLGA4, GOLGA5, GOLGA6L7, GOLGA7, GOLGA8A, GOLGA8B, GOLGA8M, GOLIM4, GOLM1, GOLM2, GOLPH3, GOLT1A,
GOLT1B, GON4L, GON7, GOPC, GORAB, GORASP2, GOSR1, GOSR2, GOT1, GOT2, GP1BB, GPAA1, GPALPP1, GPAM, GPAT3, GPAT4, GPATCH1, GPATCH2, GPATCH2L, GPATCH3, GPATCH4, GPATCH8, GPBP1, GPBP1L1, GPC1,
GPC2, GPC3, GPC6, GPCPD1, GPD1, GPD1L, GPD2, GPER1, GPHN, GPHRA, GPI, GPKOW, GPLD1, GPN1, GPN2, GPN3, GPNMB, GPR107, GPR108, GPR135, GPR137, GPR137C, GPR146, GPR157, GPR160,
GPR162, GPR17, GPR176, GPR18, GPR19, GPR21, GPR3, GPR35, GPR39, GPR55, GPR6, GPR63, GPRASP1, GPRC5A, GPRC5B, GPRC5C, GPS1, GPS2, GPSM2, GPSM3, GPT, GPT2, GPX1, GPX2, GPX3,
GPX4, GRAMD1A, GRAMD1B, GRAMD1C, GRAMD2A, GRAMD2B, GRAMD4, GRB10, GRB14, GRB2, GRB7, GREB1, GRHL1, GRHL3, GRHPR, GRID2IP, GRIK5, GRIN1, GRIN2B, GRIN2C, GRIN3A, GRIPAP1, GRK4, GRK5, GRK6,
GRM2, GRN, GRPEL1, GRPEL2, GRSF1, GRWD1, GSAP, GSDMA, GSDMB, GSDMC, GSDMD, GSDME, GSE1, GSK3A, GSK3B, GSKIP, GSN, GSPT1, GSPT2, GSR, GSS, GSTA4, GSTCD, GSTM2, GSTM4,
GSTM5, GSTO1, GSTO2, GSTP1, GSTZ1, GTF2A1, GTF2A1L, GTF2A2, GTF2B, GTF2E1, GTF2E2, GTF2F1, GTF2F2, GTF2H1, GTF2H3, GTF2H4, GTF2H5, GTF2I, GTF2IRD1, GTF2IRD2, GTF2IRD2B, GTF3A, GTF3C1, GTF3C2, GTF3C3,
GTF3C4, GTF3C5, GTF3C6, GTPBP10, GTPBP2, GTPBP3, GTPBP4, GTPBP6, GTPBP8, GTSE1, GTSF1, GUCD1, GUF1, GUK1, GULP1, GUSB, GVQW3, GXYLT1, GYG1, GYG2, GYPB, GYS1, GZF1, H1-10, H1-2,
H1-3, H1-4, H1-5, H2AC11, H2AC12, H2AC14, H2AC18, H2AC20, H2AC21, H2AC25, H2AC4, H2AC6, H2AC7, H2AJ, H2AX, H2AZ1, H2AZ2, H2BC11, H2BC12, H2BC13, H2BC14, H2BC15, H2BC17, H2BC18, H2BC21,
H2BC26, H2BC3, H2BC4, H2BC5, H2BC9, H3-3A, H3-5, H3C1, H3C15, H4C1, H6PD, HAAO, HABP2, HABP4, HACD1, HACD2, HACD3, HACE1, HACL1, HACL2, HADH, HADHA, HADHB, HAGH, HAL,
HAMP, HAO1, HAP1, HAPSTR1, HARS1, HARS2, HAS2, HASPIN, HAT1, HAUS1, HAUS2, HAUS3, HAUS4, HAUS5, HAUS6, HAUS7, HAUS8, HAVCR2, HAX1, HBE1, HBEGF, HBG2, HBP1, HBQ1, HBS1L,
HCCS, HCFC1, HCFC1R1, HCFC2, HCK, HCN2, HCST, HDAC1, HDAC10, HDAC11, HDAC2, HDAC4, HDAC5, HDAC6, HDAC7, HDAC8, HDDC2, HDDC3, HDGF, HDGFL2, HDGFL3, HDHD2, HDHD3, HDHD5, HDIP1,
HDLBP, HEATR1, HEATR4, HEATR5A, HEBP2, HECTD1, HECTD3, HECTD4, HECW1, HECW2, HEG1, HELB, HELLS, HELQ, HELZ, HELZ2, HEMK1, HEMK2, HENMT1, HERC1, HERC2, HERC3, HERC4, HERC5, HERPUD1,
HERPUD2, HES1, HES4, HES7, HESX1, HEXA, HEXB, HEXD, HEXIM1, HEXIM2, HEY2, HFE, HGD, HGH1, HGS, HGSNAT, HHAT, HIBADH, HIBCH, HIC1, HIF1A, HIF1AN, HIF3A, HIGD1A, HIGD1B,
HIGD2A, HIGD2B, HIKESHI, HILPDA, HINFP, HINT1, HINT2, HINT3, HIP1, HIP1R, HIPK1, HIPK2, HIPK3, HIRA, HIRIP3, HIVEP1, HIVEP2, HIVEP3, HJURP, HJV, HKDC1, HLA-A, HLA-B, HLA-C, HLA-DMA,
HLA-DMB, HLA-DPA1, HLA-DQA1, HLA-F, HLCS, HLF, HLTF, HLX, HM13, HMBOX1, HMBS, HMCES, HMG20A, HMG20B, HMGA1, HMGA2, HMGB1, HMGB2, HMGB3, HMGCL, HMGCR, HMGCS1, HMGCS2, HMGN1, HMGN2,
HMGN3, HMGN4, HMGN5, HMGXB3, HMGXB4, HMMR, HMOX1, HMOX2, HMSD, HMX3, HNF1A, HNF4G, HNMT, HNRNPA0, HNRNPA1, HNRNPA2B1, HNRNPA3, HNRNPAB, HNRNPC, HNRNPD, HNRNPDL, HNRNPF, HNRNPH1, HNRNPH2, HNRNPH3,
HNRNPK, HNRNPL, HNRNPLL, HNRNPM, HNRNPR, HNRNPU, HNRNPUL1, HNRNPUL2, HNRNPUL2-BSCL2, HOMER1, HOMER2, HOMEZ, HOOK1, HOOK2, HORMAD1, HOXA5, HOXA9, HOXB1, HOXB3, HOXB4, HOXB5, HOXB7, HOXB9, HOXC10, HOXC11,
HOXC13, HOXC4, HOXC5, HOXC8, HOXD10, HOXD11, HOXD8, HOXD9, HP, HP1BP3, HPCA, HPCAL1, HPDL, HPF1, HPGD, HPN, HPR, HPRT1, HPS1, HPS3, HPS4, HPS5, HPS6, HPSE2, HPX,
HRAS, HRCT1, HRG, HRH1, HROB, HS1BP3, HS2ST1, HS3ST3A1, HS3ST3B1, HSBP1, HSBP1L1, HSCB, HSD11B1L, HSD11B2, HSD17B1, HSD17B10, HSD17B11, HSD17B12, HSD17B13, HSD17B14, HSD17B2, HSD17B4, HSD17B6, HSD17B7, HSD17B8,
HSD3B7, HSDL1, HSDL2, HSF1, HSF2BP, HSF4, HSF5, HSH2D, HSP90AA1, HSP90AB1, HSP90B1, HSPA13, HSPA14, HSPA1A, HSPA1B, HSPA1L, HSPA2, HSPA4, HSPA4L, HSPA5, HSPA6, HSPA8, HSPA9, HSPB1, HSPB6,
HSPB7, HSPB8, HSPB9, HSPBAP1, HSPBP1, HSPD1, HSPE1, HSPE1-MOB4, HSPG2, HSPH1, HTD2, HTR1A, HTR3E, HTR4, HTR5A, HTR6, HTRA2, HTT, HUNK, HUS1, HUS1B, HUWE1, HYAL1, HYAL2, HYAL3,
HYCC1, HYCC2, HYI, HYKK, HYLS1, HYOU1, HYPK, IAH1, IARS1, IBA57, IBTK, ICA1L, ICAM1, ICAM2, ICAM3, ICAM5, ICE1, ICE2, ICMT, ID1, ID2, ID3, ID4, IDE, IDH1,
IDH2, IDH3B, IDH3G, IDI1, IDS, IDUA, IER2, IER3, IER3IP1, IER5, IER5L, IFFO1, IFI16, IFI27L1, IFI30, IFI35, IFIH1, IFIT1, IFIT5, IFITM1, IFITM2, IFITM3, IFITM5, IFNAR1, IFNGR1,
IFNGR2, IFNL4, IFNLR1, IFRD1, IFRD2, IFT122, IFT140, IFT172, IFT20, IFT22, IFT25, IFT27, IFT38, IFT46, IFT56, IFT70A, IFT70B, IFT74, IFT80, IFT81, IFT88, IFTAP, IGDCC4, IGF1R, IGF2,
IGF2BP1, IGF2BP3, IGF2R, IGFALS, IGFBP2, IGFBP3, IGFBP4, IGFL4, IGFLR1, IGHJ6, IGHM, IGHMBP2, IGHV3-21, IGHV3-35, IGLC2, IGLV4-69, IGLV6-57, IGSF22, IGSF23, IGSF8, IGSF9, IHO1, IK, IKBIP, IKBKB,
IKBKG, IKZF1, IKZF2, IKZF3, IKZF4, IKZF5, IL10RA, IL10RB, IL11RA, IL12B, IL12RB1, IL12RB2, IL13RA1, IL16, IL17B, IL17C, IL17RC, IL18, IL18R1, IL1R1, IL1R2, IL1RAP, IL1RN, IL20RA, IL21R,
IL23A, IL23R, IL2RB, IL32, IL3RA, IL40, IL4I1, IL4R, IL5, IL5RA, IL6R, IL6ST, ILDR1, ILF2, ILF3, ILK, ILKAP, IMMP1L, IMMP2L, IMMT, IMP3, IMP4, IMPA1, IMPA2, IMPACT,
IMPDH1, IMPDH2, IMPG2, INAFM1, INAFM2, INAVA, INCENP, INF2, ING1, ING2, ING3, ING4, ING5, INHA, INHBC, INHBE, INIP, INKA1, INKA2, INO80, INO80B, INO80B-WBP1, INO80C, INO80D, INO80E,
INPP1, INPP5A, INPP5B, INPP5D, INPP5F, INPP5J, INPP5K, INPPL1, INSIG1, INSR, INSRR, INTS1, INTS10, INTS11, INTS12, INTS13, INTS14, INTS15, INTS2, INTS3, INTS4, INTS5, INTS6, INTS7, INTS8,
INTS9, INTU, INVS, IP6K1, IP6K2, IPMK, IPO11, IPO13, IPO4, IPO5, IPO7, IPO8, IPO9, IPPK, IQANK1, IQCB1, IQCC, IQCE, IQCH, IQCK, IQCN, IQGAP1, IQGAP2, IQGAP3, IQSEC1,
IRAG2, IRAK1BP1, IRAK4, IREB2, IRF1, IRF2, IRF2BP1, IRF2BP2, IRF2BPL, IRF3, IRF4, IRF5, IRF6, IRF7, IRF8, IRF9, IRGQ, IRS1, IRX3, IRX6, ISCA1, ISCU, ISG15, ISG20, ISG20L2,
ISLR2, ISOC1, ISOC2, IST1, ISY1, ITCH, ITFG1, ITFG2, ITGA1, ITGA10, ITGA2, ITGA2B, ITGA3, ITGA4, ITGA5, ITGA7, ITGA8, ITGAE, ITGAL, ITGAM, ITGAV, ITGAX, ITGB1, ITGB1BP1, ITGB2,
ITGB3BP, ITGB4, ITGB5, ITGB7, ITGB8, ITGBL1, ITIH1, ITIH3, ITIH4, ITIH5, ITK, ITM2B, ITM2C, ITPK1, ITPKA, ITPKC, ITPR1, ITPR2, ITPR3, ITPRID2, ITPRIP, ITPRIPL1, ITPRIPL2, ITSN1, ITSN2,
IVD, IVNS1ABP, IWS1, IYD, IZUMO4, JADE1, JADE2, JAG1, JAG2, JAGN1, JAK1, JAK2, JAK3, JAKMIP1, JAML, JARID2, JAZF1, JDP2, JKAMP, JMJD1C, JMJD4, JMJD6, JMJD7, JMJD8, JMY,
JOSD1, JOSD2, JPH4, JPT1, JPT2, JRK, JRKL, JSRP1, JTB, JUN, JUNB, JUND, JUP, KALRN, KANK1, KANK2, KANK3, KANSL1, KANSL2, KANSL3, KARS1, KASH5, KAT14, KAT2A, KAT2B,
KAT5, KAT6A, KAT6B, KAT7, KAT8, KATNA1, KATNAL1, KATNB1, KATNBL1, KAZALD1, KBTBD2, KBTBD3, KBTBD4, KBTBD6, KBTBD7, KBTBD8, KCNAB1, KCNAB2, KCNAB3, KCNB1, KCNC3, KCNC4, KCND2, KCNE1, KCNE4,
KCNG1, KCNH1, KCNH2, KCNH3, KCNH4, KCNIP2, KCNJ12, KCNJ15, KCNK1, KCNK5, KCNK6, KCNK7, KCNMB3, KCNN2, KCNN3, KCNN4, KCNQ2, KCNQ4, KCNQ5, KCNT2, KCP, KCTD1, KCTD10, KCTD11, KCTD13,
KCTD14, KCTD15, KCTD16, KCTD19, KCTD2, KCTD20, KCTD21, KCTD3, KCTD5, KCTD9, KDELR1, KDELR2, KDF1, KDM1A, KDM1B, KDM2A, KDM2B, KDM3A, KDM3B, KDM4A, KDM4B, KDM4C, KDM4D, KDM5A, KDM5B,
KDM5C, KDM6A, KDM6B, KDM7A, KDM8, KDSR, KEAP1, KHDC1, KHDC4, KHDRBS1, KHDRBS2, KHK, KHNYN, KHSRP, KIAA0232, KIAA0319L, KIAA0513, KIAA0586, KIAA0753, KIAA0825, KIAA0930, KIAA1143, KIAA1191, KIAA1328, KIAA1586,
KIAA1614, KIAA1671, KIAA1958, KIAA2013, KICS2, KIDINS220, KIF11, KIF12, KIF13A, KIF13B, KIF14, KIF15, KIF16B, KIF18A, KIF18B, KIF1B, KIF20A, KIF20B, KIF21A, KIF22, KIF23, KIF26A, KIF27, KIF2A, KIF2C,
KIF3A, KIF3B, KIF3C, KIF7, KIF9, KIFAP3, KIFBP, KIFC1, KIFC2, KIFC3, KIN, KITLG, KLC1, KLC2, KLC4, KLF10, KLF11, KLF13, KLF15, KLF16, KLF3, KLF4, KLF5, KLF6, KLF7,
KLHDC1, KLHDC10, KLHDC2, KLHDC3, KLHDC4, KLHDC8A, KLHDC9, KLHL11, KLHL12, KLHL17, KLHL18, KLHL2, KLHL20, KLHL21, KLHL22, KLHL23, KLHL24, KLHL26, KLHL27, KLHL28, KLHL35, KLHL4, KLHL42, KLHL5, KLHL6,
KLHL7, KLHL8, KLK1, KLK11, KLK15, KLK2, KLK8, KLLN, KLRC2, KLRG1, KMO, KMT2A, KMT2B, KMT2C, KMT2D, KMT2E, KMT5A, KMT5B, KMT5C, KNG1, KNL1, KNOP1, KNSTRN, KNTC1, KPNA1,
KPNA2, KPNA3, KPNA4, KPNA5, KPNA6, KPNA7, KPNB1, KPTN, KRABD1, KRABD2, KRABD3, KRABD4, KRABD5, KRAS, KRCC1, KREMEN1, KREMEN2, KRI1, KRIT1, KRR1, KRT13, KRT15, KRT17, KRT18, KRT19,
KRT4, KRT5, KRT7, KRT8, KRT80, KRT86, KRTAP2-3, KRTAP2-4, KRTAP5-5, KRTAP5-7, KRTAP5-8, KRTCAP2, KRTCAP3, KRTDAP, KSR1, KSR2, KTI12, KTN1, KXD1, KYAT1, KYAT3, KYNU, L2HGDH, L3HYPDH, L3MBTL1,
L3MBTL4, LACC1, LACTB, LACTB2, LAD1, LAG3, LAGE3, LAMA2, LAMA3, LAMA5, LAMB1, LAMB2, LAMB3, LAMC1, LAMP1, LAMTOR2, LAMTOR3, LAMTOR4, LAMTOR5, LANCL1, LANCL2, LAP3, LAPTM4A, LAPTM4B, LARGE1,
LARP1, LARP1B, LARP4, LARP4B, LARP7, LARS1, LARS2, LAS1L, LASP1, LAT2, LATS1, LATS2, LAX1, LBH, LBHD1, LBHD2, LBP, LBR, LBX2, LCA5L, LCAT, LCMT1, LCMT2, LCN12, LCN15,
LCN2, LCN8, LCORL, LCP1, LDAH, LDB1, LDHA, LDHB, LDHC, LDLR, LDLRAD4, LDLRAP1, LEF1, LEFTY1, LEKR1, LEMD1, LEMD2, LEMD3, LENG8, LEO1, LEPROTL1, LETM1, LETM2, LETMD1, LFNG,
LGALS1, LGALS12, LGALS3, LGALS3BP, LGALS4, LGALS8, LGMN, LGR4, LHB, LHFPL1, LHFPL2, LHFPL4, LHFPL5, LHPP, LHX2, LHX6, LIAS, LIAT1, LIFR, LIG1, LIG3, LIG4, LILRB1, LILRB3, LIM2,
LIMA1, LIMCH1, LIMD1, LIMD2, LIME1, LIMK1, LIMK2, LIMS1, LIMS2, LIN28B, LIN37, LIN52, LIN54, LIN7C, LIN9, LINC02898, LINC03040, LINS1, LIPA, LIPE, LIPG, LIPH, LIPT1, LIPT2, LITAF,
LIX1L, LLGL2, LLPH, LMAN1, LMAN2, LMAN2L, LMBR1, LMBR1L, LMBRD1, LMBRD2, LMCD1, LMF1, LMF2, LMLN, LMNA, LMNB1, LMNB2, LMNTD2, LMO4, LMO7, LMTK1, LMTK2, LMTK3, LMX1B, LNP1,
LNPEP, LNX2, LOC100505841, LOC101059915, LOC102724560, LOC112694756, LOC440313, LOC441493, LOC730098, LONP1, LONP2, LONRF3, LOX, LOXL2, LOXL3, LOXL4, LPAR2, LPCAT1, LPCAT2, LPCAT3, LPCAT4, LPIN1, LPIN2, LPIN3, LPO,
LPXN, LRAT, LRATD1, LRATD2, LRBA, LRCH3, LRCH4, LRFN2, LRFN4, LRG1, LRGUK, LRIF1, LRIG1, LRIG2, LRIT3, LRMDA, LRP1, LRP12, LRP1B, LRP2BP, LRP3, LRP5, LRP6, LRP8, LRPAP1,
LRPPRC, LRR1, LRRC10, LRRC14, LRRC14B, LRRC20, LRRC23, LRRC24, LRRC27, LRRC28, LRRC31, LRRC32, LRRC34, LRRC36, LRRC37A, LRRC37A3, LRRC4, LRRC40, LRRC41, LRRC42, LRRC43, LRRC45, LRRC46, LRRC47, LRRC49,
LRRC56, LRRC57, LRRC58, LRRC59, LRRC61, LRRC63, LRRC72, LRRC73, LRRC74B, LRRC75A, LRRC8A, LRRC8B, LRRC8C, LRRC8D, LRRCC1, LRRD1, LRRFIP2, LRRIQ1, LRRIQ3, LRSAM1, LRTM2, LRTOMT, LRWD1, LSG1, LSM1,
LSM10, LSM11, LSM14A, LSM14B, LSM4, LSM5, LSM6, LSM7, LSM8, LSMEM1, LSP1, LSR, LSS, LTA, LTA4H, LTAP1, LTB4R, LTB4R2, LTBP1, LTBP2, LTBP3, LTBP4, LTBR, LTC4S, LTN1,
LTO1, LTV1, LUC7L, LUC7L2, LUC7L3, LURAP1L, LUZP1, LXN, LY6D, LY6E, LY6G5C, LY6K, LY75, LY86, LY9, LYAR, LYL1, LYN, LYNX1, LYPD3, LYPD4, LYPD5, LYPLA1, LYPLA2, LYPLAL1,
LYRM1, LYRM2, LYRM4, LYRM7, LYSMD1, LYSMD3, LYSMD4, LZIC, LZTFL1, LZTR1, LZTS1, LZTS2, LZTS3, M1AP, M6PR, MAB21L2, MAB21L3, MAB21L4, MACC1, MACF1, MACIR, MACO1, MACROD1, MACROH2A1, MAD1L1,
MAD2L1, MAD2L1BP, MAD2L2, MADCAM1, MADD, MAEA, MAEL, MAF, MAF1, MAFA, MAFB, MAFF, MAFK, MAG, MAGEA10, MAGEA12, MAGEA4, MAGEH1, MAGI1, MAGI3, MAGIX, MAGOH, MAGOHB, MAGT1, MAIP1,
MAJIN, MAK, MAK16, MALRD1, MALSU1, MALT1, MAMDC4, MAML1, MAML2, MAML3, MAMSTR, MAN1A1, MAN1A2, MAN1B1, MAN1C1, MAN2A2, MAN2B1, MAN2B2, MAN2C1, MANBA, MANBAL, MANEAL, MAOA, MAP10, MAP1LC3A,
MAP1LC3B, MAP1S, MAP2K1, MAP2K2, MAP2K3, MAP2K5, MAP2K6, MAP2K7, MAP3K1, MAP3K10, MAP3K11, MAP3K12, MAP3K13, MAP3K14, MAP3K19, MAP3K2, MAP3K20, MAP3K21, MAP3K3, MAP3K4, MAP3K5, MAP3K6, MAP3K7, MAP3K7CL, MAP3K8,
MAP3K9, MAP4, MAP4K1, MAP4K2, MAP4K4, MAP4K5, MAP6D1, MAP7, MAP7D1, MAP7D2, MAP9, MAPDA, MAPK1, MAPK10, MAPK13, MAPK14, MAPK15, MAPK1IP1L, MAPK3, MAPK6, MAPK7, MAPK8, MAPK8IP1, MAPK8IP3, MAPK9,
MAPKAP1, MAPKAPK2, MAPKAPK5, MAPKBP1, MAPRE1, MAPRE2, MAPT, MARCHF2, MARCHF3, MARCHF4, MARCHF5, MARCHF6, MARCHF7, MARCHF8, MARCHF9, MARF1, MARK2, MARK3, MARK4, MARS1, MARS2, MARVELD1, MARVELD2, MARVELD3, MASP1,
MASP2, MAST1, MAST3, MASTL, MAT2A, MAT2B, MATCAP1, MATCAP2, MATK, MATN1, MATN2, MATR3, MAU2, MAVS, MAX, MAZ, MB21D2, MBD1, MBD2, MBD3, MBD4, MBD5, MBD6, MBIP, MBL2,
MBLAC1, MBLAC2, MBNL1, MBNL3, MBOAT2, MBOAT7, MBP, MBTD1, MBTPS1, MBTPS2, MC1R, MCAM, MCAT, MCC, MCCC1, MCCC2, MCCD1, MCEE, MCF2L, MCF2L2, MCFD2, MCHR1, MCL1, MCM2, MCM3,
MCM3AP, MCM4, MCM5, MCM7, MCM8, MCM9, MCMBP, MCMDC2, MCOLN1, MCPH1, MCRIP1, MCRIP2, MCRS1, MCTS1, MCU, MCUB, MDC1, MDFI, MDGA1, MDH1, MDH1B, MDH2, MDM2, MDM4, MDN1,
MDP1, MDS2, ME2, MEA1, MEAF6, MEAK7, MECOM, MECP2, MECR, MED1, MED11, MED12, MED12L, MED13, MED14, MED15, MED16, MED17, MED18, MED19, MED20, MED21, MED22, MED23, MED24,
MED25, MED26, MED27, MED28, MED29, MED30, MED31, MED4, MED6, MED7, MED9, MEF2A, MEF2B, MEF2C, MEF2D, MEGF10, MEGF11, MEGF8, MEI1, MEIG1, MEIKIN, MEIOB, MEIOC, MEIOSIN, MEIS1,
MEIS2, MELK, MELTF, MEMO1, MEN1, MEPCE, MESD, MEST, MET, METAP1, METAP1D, METAP2, METRN, METRNL, METTL1, METTL13, METTL15, METTL16, METTL17, METTL18, METTL21A, METTL23, METTL25, METTL26, METTL2A,
METTL2B, METTL3, METTL4, METTL5, METTL6, METTL8, METTL9, MEX3A, MEX3C, MFAP1, MFAP2, MFAP3, MFAP4, MFF, MFGE8, MFHAS1, MFN1, MFN2, MFNG, MFRP, MFSD1, MFSD11, MFSD12, MFSD2A, MFSD2B,
MFSD6, MFSD8, MGA, MGAT1, MGAT2, MGAT3, MGAT4B, MGAT4C, MGAT5, MGLL, MGME1, MGMT, MGRN1, MGST2, MGST3, MIA, MIA-RAB4B, MIA2, MIA3, MIB1, MIB2, MICAL1, MICAL2, MICAL3, MICALL1,
MICALL2, MICOS10, MICOS10-NBL1, MICOS13, MICU1, MICU2, MICU3, MID1, MID1IP1, MIDEAS, MIDN, MIEF1, MIEF2, MIEN1, MIER1, MIER2, MIER3, MIF, MIF4GD, MIGA1, MIGA2, MIIP, MIMS1, MINAR1, MINDY1,
MINDY2, MINDY3, MINK1, MINPP1, MIOS, MIPEP, MIPOL1, MIR1915HG, MIS12, MIS18A, MIS18BP1, MISFA, MISO1, MISP3, MITD1, MIX23, MIXL1, MKKS, MKLN1, MKNK2, MKRN1, MKRN2, MKRN3, MKS1, MLC1,
MLEC, MLF1, MLF2, MLH1, MLH3, MLLT1, MLLT10, MLLT6, MLNR, MLPH, MLST8, MLX, MLXIP, MLXIPL, MLYCD, MMAA, MMAB, MMACHC, MMADHC, MMD, MME, MMEL1, MMP11, MMP14, MMP15,
MMP16, MMP17, MMP2, MMP23B, MMP24OS, MMP25, MMP26, MMP7, MMRN2, MMS19, MMS22L, MMUT, MN1, MNAT1, MND1, MNDA, MNMIP1, MNS1, MNT, MNX1, MOB1A, MOB1B, MOB2, MOB3A, MOB4,
MOCOS, MOCS2, MOCS3, MOGAT1, MOGS, MOK, MON1A, MON1B, MON2, MORC1, MORC3, MORF4L1, MORF4L2, MORN1, MORN2, MORN4, MOSPD2, MOSPD3, MOV10, MOV10L1, MPC1L, MPC2, MPDU1, MPDZ, MPHOSPH10,
MPHOSPH8, MPHOSPH9, MPI, MPLKIP, MPND, MPP1, MPP4, MPP7, MPPE1, MPRIP, MPST, MPV17, MPV17L, MPZL1, MPZL2, MRC2, MRE11, MRFAP1, MRFAP1L1, MRGPRG, MRI1, MRM1, MRM2, MRM3, MRNIP,
MROH1, MROH6, MROH8, MRPL1, MRPL10, MRPL11, MRPL12, MRPL13, MRPL15, MRPL16, MRPL17, MRPL18, MRPL19, MRPL2, MRPL20, MRPL21, MRPL22, MRPL24, MRPL27, MRPL28, MRPL3, MRPL30, MRPL32, MRPL33, MRPL34,
MRPL35, MRPL36, MRPL38, MRPL39, MRPL4, MRPL40, MRPL42, MRPL43, MRPL44, MRPL45, MRPL46, MRPL47, MRPL48, MRPL49, MRPL50, MRPL51, MRPL52, MRPL53, MRPL54, MRPL55, MRPL57, MRPL58, MRPL9, MRPS10, MRPS11,
MRPS12, MRPS14, MRPS15, MRPS16, MRPS17, MRPS18B, MRPS18C, MRPS2, MRPS21, MRPS22, MRPS23, MRPS24, MRPS25, MRPS26, MRPS27, MRPS28, MRPS30, MRPS31, MRPS33, MRPS34, MRPS35, MRPS5, MRPS6, MRPS7, MRPS9,
MRRF, MRTFA, MRTFB, MRTO4, MS4A1, MSANTD3, MSANTD4, MSC, MSH2, MSH3, MSH4, MSH5, MSH6, MSI2, MSL1, MSL2, MSL3, MSLN, MSLNL, MSMO1, MSMP, MSRA, MSRB1, MSRB2, MST1
